sitosterolemia 1
Rattus norvegicus, Rat Genome Database disease ontology annotations

A sitosterolemia that has material basis in homozygous or compound heterozygous mutation in the ABCG8 gene on chromosome 2p21.

Identifier: DOID:0070634
Synonyms: STSL1
Parent terms: is a sitosterolemia
Evidence codes: ISO sequence orthology

Genes annotated directly (2):
- Abcg5 (ATP binding cassette subfamily G member 5): ISO from ClinVar PMID:25741868
- Abcg8 (ATP binding cassette subfamily G member 8): ISO from OMIM; ISO from ClinVar PMID:11099417
